Gene set: PAK4
Species: Homo sapiens
Database: Enrichr library BioPlex 2017
Set type: proteins that physically interact with the named protein or belong to its complex
Resource: http://bioplex.hms.harvard.edu/

Genes (10):
- ARHGEF11 (Rho guanine nucleotide exchange factor 11)
- CARMIL1 (capping protein regulator and myosin 1 linker 1)
- CDK6 (cyclin dependent kinase 6)
- DDX6 (DEAD-box helicase 6)
- GGNBP2 (gametogenetin binding protein 2)
- KLHL42 (kelch like family member 42)
- MTUS2 (microtubule associated scaffold protein 2)
- PAK5 (p21 (RAC1) activated kinase 5)
- PAK6 (p21 (RAC1) activated kinase 6)
- TMPRSS11A (transmembrane serine protease 11A)
